Organism: Homo sapiens
Source: DSigDB
Evidence: ChEMBL activity

Targets (1):
- HSD17B10 (hydroxysteroid 17-beta dehydrogenase 10): Potency 31622.8 nM

Compound: 2-Aminobiphenyl
